Organism: Homo sapiens
Source: DSigDB
Evidence: text mining of abstracts

Genes named with it (193):
- ABCA1: PMID 22972891, 20878914, 20919940, 22863859, 21771752, 24949716
- ACE: PMID 24891818, 19998054, 21900853, 23734079, 21439675, 23539904
- ACKR5: PMID 21569124, 20844550, 22371290, 21357401, 21598603, 23690676
- AIM2: PMID 22949200, 24419611, 22320325, 22320325, 21471287, 24260763
- ALB: PMID 22669679, 24780433, 23630946, 19582754, 22486371, 22486371
- APEX1: PMID 20073480, 24053015, 21520294, 21962402, 20504914, 20955519
- APOBEC3B: PMID 22517589, 24145512, 24876859, 24876859, 21746811, 20080757
- ARHGEF7: PMID 24992458, 21398636, 24724610, 21347191, 21188685, 23754529
- ARMS2: PMID 20042647, 24240564, 24781946, 21878851, 23337555, 24403817
- ATM: PMID 22869592, 21576124, 23035256, 21520038, 23117476, 23443654
- ATP1A3: PMID 23269547, 22320325, 23440242, 21127146, 20576476, 23972994
- ATP1B1: PMID 19854947, 22110031, 21570409, 22784791, 22205752, 23082971
- ATP8A2: PMID 23442971, 21460843, 23620281, 21704638, 22680493, 22110031
- ATR: PMID 21647453, 24876101, 23035256, 24421333, 24421333, 21263215
- AURKB: PMID 20471810, 22869592, 23457464, 21744866, 24682817, 20085707
- BCL2: PMID 21534013, 22921913, 21031634, 22033133, 20532811, 24609386
- BRCA1: PMID 22897684, 24905675, 20206018, 22544744, 21774077, 24569222
- BTG3: PMID 21611890, 20514767, 23001257, 21381611, 21342502, 23448537
- CASP1: PMID 22949200, 24836981, 23764897, 20457908, 24325587, 20980503
- CASP3: PMID 24045367, 24641420, 20201728, 22972891, 23155229, 23924452
- CASP8: PMID 22965170, 20335614, 24170321, 24662494, 22218562, 20402812
- CASP9: PMID 24189312, 24662494, 20402812, 24223611, 20154224, 24641823
- CBLL2: PMID 21345950, 21074459, 21768287, 22492721, 20080757, 22231558
- CD4: PMID 24532871, 21833831, 22809996, 23294527, 23514376, 22349930
- CD44: PMID 20464343, 22730292, 20977242, 20416163, 22361100, 22761365
- CD8A: PMID 23472184, 23294527, 23257612, 22349930, 20668481, 23410964
- CDH2: PMID 23047626, 23047626, 22991418, 22991418, 21448147, 19897021
- CDH5: PMID 24262108, 21989482, 21989482, 24439748, 24439679, 23354245
- CDK1: PMID 20590660, 20590660, 24553123, 22982242, 23943501, 20944112
- CDKN2A: PMID 24403949, 24300539, 22569052, 21739954, 22977709, 22410553
- CDT1: PMID 21764120, 22086980, 22278817, 20329731, 23649265, 23649265
- CFH (complement factor H): PMID 20042647, 23204795, 22570352, 21232084, 22491393, 22449572
- CHEK1: PMID 21767457, 20637979, 22391207, 21824272, 22508511, 23582259
- CHEK2: PMID 20637979, 22234878, 20798688, 22927468, 24792164, 24792164
- CIAO3: PMID 24790881, 24242217, 19893588, 20693484, 23786546, 22573410
- CISD2: PMID 22728660, 22394562, 21074459, 23222971, 22394560, 23027866
- CLDN5 (claudin 5): PMID 23617601, 24780320, 24262108, 20333434, 22491412, 23069717
- CLDN7: PMID 22815857, 22684624, 23626786, 23626786, 22738643, 21062898
- CXCL12: PMID 20201651, 22562508, 21509674, 19473177, 20042641, 23734079
- CYCS: PMID 22814119, 23593878, 23870405, 24440420, 23018861, 22157755
- CYLD: PMID 24964839, 20494366, 23449697, 24603637, 24054687, 21942298
- CYP2C8: PMID 24497701, 24497701, 23218701, 21389901, 24049015, 21148250
- CYREN: PMID 20583046, 21054966, 24484258, 22192516, 20936487, 23291802
- DDR2: PMID 22569052, 23047951, 23562660, 24403951, 24497761, 23701975
- DECR1: PMID 24164630, 20919940, 23027866, 24518718, 24859613, 23801050
- DHFR: PMID 21739954, 24901222, 20942657, 20942657, 23838799, 21956523
- DMC1 (DNA meiotic recombinase 1): PMID 24711446, 24150939, 21112301, 21483758, 20600108, 22691778
- DNTT: PMID 22897684, 21955632, 22566045, 21993466, 24039423, 21283525
- EDN1: PMID 23578452, 23578452, 20101000, 20101000, 24609622, 24609622
- EGF: PMID 20485742, 22159022, 19815739, 23269801, 24412126, 20051678
- EGFR: PMID 21311795, 24219664, 24219664, 20409526, 22170409, 24917282
- ELF3 (E74 like ETS transcription factor 3): PMID 22334782, 23589695, 23292656, 22773975, 20633731, 21270666
- EPHB2: PMID 24378718, 23701975, 21330660, 23098854, 22065940, 24155971
- EREG (epiregulin): PMID 24782518, 22542536, 20854901, 23673214, 24921915, 24946779
- ERG: PMID 21892605, 23606850, 23748796, 23503687, 24052225, 21611771
- ESR1: PMID 23448563, 21119261, 20646866, 22100717, 20521098, 20494166
- F3: PMID 20411927, 21924243, 21481875, 23793566, 23871004, 23926511
- F9: PMID 22128958, 22776178, 22917918, 21993601, 23334514, 21371416
- FEN1: PMID 24234453, 24234453, 22155171, 22155171, 23838441, 24126913
- FGF13: PMID 21418923, 21619916, 21619916, 21489707, 21453151, 20051678
- FLT1: PMID 21408222, 20609706, 20592236, 24014883, 24306423, 24306423
- FLT3LG: PMID 20654212, 21715223, 21776719, 24266520, 21221426, 20976320
- FN1: PMID 21152375, 21706219, 19635598, 23350721, 24309108, 23801050
- GFAP: PMID 23433122, 21701112, 23620427, 21412815, 23361238, 21655045
- GLI2: PMID 22190381, 20977242, 23786444, 21436724, 22344601, 20980503
- GP1BB: PMID 20211839, 20156560, 23468639, 22576367, 22576367, 23123473
- GRN: PMID 22466470, 23949494, 23419329, 20138608, 23883535, 23883535
- GTF2A1L: PMID 21636880, 22939257, 20453275, 21812411, 23616941, 24780433
- H2AX: PMID 22234878, 23035256, 20201650, 22494679, 23874593, 23703345
- HBA1: PMID 20688215, 21855576, 23114625, 22419036, 20610836, 21719569
- HBB: PMID 24891818, 23957602, 21130700, 23874593, 21887088, 21680639
- HERC2: PMID 20502387, 24204050, 22207117, 23819839, 21701525, 21153654
- HFM1: PMID 22000085, 20225152, 23442971, 22918587, 22531577, 21071401
- HPD: PMID 23065729, 19947985, 23986592, 24343444, 21225324, 23334514
- HRAS: PMID 23950653, 22016105, 25082368, 24238569, 21392397, 21270666
- HTRA1: PMID 21817962, 23204795, 24854852, 23559864, 21878851, 23337555
- ICAM1: PMID 20309574, 22915031, 21538003, 24985574, 21866074, 21726846
- IFI16: PMID 24419611, 22320325, 21471287, 23850291, 23764897, 22046441
- IFNA1: PMID 21471287, 23734163, 23388631, 21533147, 20457908, 21076398
- IFNB1: PMID 19906922, 20453844, 20453844, 23531349, 21068253, 23027866
- IFNG: PMID 22369000, 23737572, 23737114, 24439748, 23171461, 21651851
- IGFBP1: PMID 24604065, 24604065, 21453151, 23741494, 20201986, 21931131
- IGLL1 (immunoglobulin lambda like polypeptide 1): PMID 22553759, 20965849, 23218703, 23538021, 22958181, 24848115
- IGLL2P: PMID 22952403, 20505211, 24564334, 22269083, 24642474, 22275814
- IGLL3P: PMID 20974330, 23835288, 23887767, 22569800, 20505211, 22750398
- IL10: PMID 22672183, 22672183, 24520190, 20844550, 22531705, 21735317
- IL1B: PMID 20692407, 24439748, 20019361, 23171461, 21797106, 23913246
- IL2: PMID 24619696, 23084248, 21175299, 20713472, 23294527, 23257612
- IL27: PMID 21461217, 23752063, 22967863, 23970467, 24269849, 21738349
- IL4: PMID 21534013, 23021695, 23690682, 21908874, 22531705, 23752063
- IL5: PMID 20923774, 22508511, 21852327, 22531705, 20023576, 21139696
- IL6: PMID 23792171, 23339928, 24520190, 22564844, 21569124, 21978265
- IMMP1L: PMID 20210758, 20573816, 24080302, 20047296, 19846511, 19846511
- INS: PMID 20070212, 22265694, 20070418, 20470231, 22344470, 22423055
- IRF1 (interferon regulatory factor 1): PMID 23118463, 23960879, 23373399, 21121123, 23960882, 21243370
- IRF3 (interferon regulatory factor 3): PMID 22394562, 22394562, 24696485, 20453844, 22394560, 20573816
- IRF6: PMID 20674723, 21175299, 24453478, 21575454, 22730531, 23626786
- ISYNA1: PMID 23508416, 24886376, 21986892, 20065760, 23776837, 23134577
- KALRN: PMID 21375680, 24711446, 23994563, 21789034, 23180779, 20299221
- KCNJ14: PMID 23575535, 22762281, 22408962, 21697083, 22584570, 22563397
- KDR: PMID 21109696, 21345982, 24465728, 24465728, 21726846, 22152024
- KRT10: PMID 24056748, 20961492, 22428609, 23792171, 24359093, 23696602
- LBX1: PMID 21354605, 21553384, 21127146, 24360729, 21453151, 21930940
- LDHA: PMID 24389617, 20184931, 20639441, 20417700, 20847411, 23198039
- LIF: PMID 23417332, 20650292, 21909353, 22662091, 24206448, 21944929
- LIG4: PMID 22088982, 22857949, 21982441, 22192310, 22192310, 21542855
- LYZ: PMID 22297841, 20880692, 22729533, 23973803, 21183329, 20938512
- MAPK3: PMID 24627144, 20015046, 21726552, 23701975, 24740791, 24589546
- MDC1: PMID 22234878, 21930940, 20046100, 20521098, 20521098, 20101220
- MMP2: PMID 25029076, 25029076, 21446907, 23623988, 24281866, 20648542
- MMP9: PMID 21446907, 24281866, 21989482, 23106861, 23640040, 22392094
- MPO: PMID 21218851, 21054079, 20149629, 23313702, 24176923, 21292302
- MRE11P1: PMID 22139912, 20122942, 24531464, 23443654, 22135300, 21345950
- MSH2: PMID 21957315, 21957315, 20159365, 20721744, 20721744, 24443562
- MTHFR: PMID 20044141, 23838799, 23174714, 23174714, 24247802, 23882736
- MTOR: PMID 20192697, 22808046, 22612226, 23314787, 23314787, 23004355
- MTR: PMID 22231867, 23018359, 23291802, 23531349, 21908874, 22224024
- MUC5AC: PMID 20926813, 23272068, 24327612, 21421863, 22809996, 20550489
- MYC: PMID 22016615, 24609384, 21377506, 21377506, 20157117, 21956115
- NFKB2: PMID 24103574, 20168148, 20216940, 22576567, 20692407, 23620164
- NGF: PMID 20393106, 21726552, 21825181, 23934089, 20207957, 23640040
- NLRP2: PMID 24876101, 22544744, 21263215, 23684611, 23468639, 23388631
- NONO: PMID 24836981, 23171461, 24462623, 22761365, 23596087, 20980503
- NSG1: PMID 20644900, 24339541, 22977709, 22242449, 22553628, 20472715
- OCLN: PMID 21408222, 24781937, 22815857, 23069717, 22684624, 21412815
- OPTN: PMID 20706273, 24302254, 22809394, 23892059, 21826793, 24049015
- ORC6 (origin recognition complex subunit 6): PMID 21422227, 21422227, 21227921, 23376927, 24003239, 22366461
- PARP2: PMID 21568847, 23193155, 21917757, 23047548, 24473064, 21900747
- PCNA: PMID 24728995, 22918591, 20550919, 24234453, 23101935, 22033133
- PGP: PMID 20424886, 20154705, 20154705, 22522230, 23198039, 22342518
- PHB2: PMID 21605566, 23000990, 22987227, 21974803, 23142553, 24940480
- PLCB4 (phospholipase C beta 4): PMID 21670951, 23222971, 22613664, 24489361, 20308072, 22841415
- PLXNA2: PMID 21888071, 21281987, 23104902, 21559527, 22132313, 19949834
- PLXNA3: PMID 21234588, 23487400, 21790632, 23644560, 22569800, 23503687
- PNPLA2: PMID 22610450, 23257710, 21275514, 19881397, 20714746, 21866074
- POLA1: PMID 23204797, 22176513, 22427765, 23584699, 24366435, 21726427
- POLD4: PMID 24052641, 24625969, 24703909, 23986577, 22977709, 20207957
- POMC: PMID 20690641, 24013974, 21281334, 24821763, 23512386, 22995124
- PPARG: PMID 20540378, 21528000, 22967957, 22915031, 21810978, 20130283
- PRDX2: PMID 23514542, 23782802, 23812521, 20592236, 20592236, 20648542
- PRSS3: PMID 22925691, 20826161, 21391593, 21619916, 22112774, 21612301
- PTPRC (protein tyrosine phosphatase receptor type C): PMID 22800454, 23690973, 21309006, 22410564, 20668481, 23404121
- PVALB: PMID 23109140, 21431240, 21692179, 20099839, 23686566, 23532625
- PYCARD: PMID 23047626, 24836981, 20457908, 20980503, 20351692, 22046441
- RAD50: PMID 21512733, 24531464, 23443654, 22135300, 24777530, 24062157
- RAD52: PMID 21512733, 24421333, 21454474, 22753495, 21804533, 24163251
- RHO (rhodopsin): PMID 21150696, 19907024, 19853411, 21388675, 21269727, 23149670
- RHOD: PMID 22511775, 22189259, 23402891, 23620427, 20678804, 23637822
- RNASEH2A: PMID 22846872, 21431902, 22972891, 24115049, 20919940, 22978663
- ROCK1: PMID 23733184, 22922645, 19897021, 19897021, 24021807, 22491412
- ROS1: PMID 22219367, 22275801, 22785532, 24518718, 22971939, 22659117
- RP1L1: PMID 23631221, 23229695, 23229695, 22466457, 24838559, 24838559
- RPE: PMID 23514365, 23826530, 20393742, 21296820, 22323463, 23737472
- RUMY2: PMID 21810978, 24703909, 23833070, 22578253, 20207957, 22410553
- SCARNA5: PMID 24170543, 23750546, 22709546, 23054561, 23647757, 23943501
- SETD2: PMID 22553600, 22915031, 23810809, 24088735, 23285282, 23004355
- SLC22A3 (solute carrier family 22 member 3): PMID 19949834, 19543242, 19897021, 22361100, 24305368, 21209887
- SLC25A16: PMID 19858105, 23561000, 20712309, 22569800, 20494873, 22646097
- SLC25A20: PMID 24256432, 22720422, 24733184, 20937040, 24898333, 24703409
- SLC52A2: PMID 24069440, 24841566, 21826793, 22394560, 24080302, 23350663
- SLC7A1 (solute carrier family 7 member 1): PMID 22347223, 21605494, 22387104, 24733184, 24096015, 24120471
- SMARCA5: PMID 24898734, 20864034, 20864034, 21986699, 21986699, 19878744
- SOD1 (superoxide dismutase 1): PMID 20415455, 24992458, 23305243, 20799071, 24904150, 22947035
- SRSF1: PMID 23332225, 22409300, 20525695, 24995126, 23647757, 21984412
- SSB: PMID 22304461, 24792418, 21670951, 24163206, 24489361, 24600050
- TAAR8: PMID 20725840, 20725840, 21897746, 21730849, 24891813, 24891813
- TACR2: PMID 23621738, 19473177, 20042641, 22040278, 21138752, 21138752
- TAF8: PMID 22897684, 21354605, 21241792, 22918587, 22573817, 22218967
- TAS2R62P: PMID 20206018, 21789034, 22194698, 23047548, 22157755, 21601571
- TBK1 (TANK binding kinase 1): PMID 22394562, 24696485, 21074459, 22394560, 22394560, 24600004
- TCOF1: PMID 23978191, 21461812, 21512205, 23376615, 23484936, 24695755
- TJP1: PMID 21051695, 22022526, 22815857, 24262108, 23874882, 22491412
- TLR2: PMID 19771447, 23508416, 22025895, 22025895, 22304772, 20819091
- TLR3: PMID 21079408, 21079408, 21280117, 21280117, 22579417, 24084496
- TLR4: PMID 20856114, 22789921, 22579417, 23913246, 23913246, 23626786
- TLR9: PMID 20178121, 21392514, 23752229, 23302877, 23302877, 23142592
- TM7SF2: PMID 22464261, 23756922, 23756922, 22334788, 22334788, 22410553
- TNF (tumor necrosis factor): PMID 21742759, 22714042, 24378227, 21849807, 21175299, 20713472
- TOPBP1: PMID 21646402, 21263215, 22391207, 23582259, 23684611, 23097436
- TP53: PMID 23363014, 20919942, 24686461, 24045367, 20717851, 20644900
- TP53BP1: PMID 24200794, 20646866, 24419611, 22666473, 22508511, 24569222
- TRAPPC9: PMID 20128565, 24390402, 23227123, 20180657, 21936490, 21528000
- TSC1: PMID 20919942, 19948885, 20214611, 22729192, 24036844, 21402780
- TUBE1: PMID 20674369, 20590660, 20589715, 24486457, 23103864, 22410563
- TXN: PMID 22382645, 20080681, 24036048, 22982242, 24361613, 24374250
- TYRP1: PMID 22283623, 24490973, 24453478, 24728998, 23962989, 23962989
- UBE2K: PMID 24196836, 23222971, 21999667, 22508508, 21478670, 24623813
- USP9X: PMID 23113317, 20731391, 24048533, 22993059, 22483919, 23166880
- VEGFA: PMID 19776657, 22464261, 22983424, 20620796, 20689190, 20601660
- WDTC1: PMID 23178121, 21834590, 20089865, 22362735, 20452360, 22191393
- XRCC4: PMID 22088982, 21982441, 23337116, 21885877, 21885877, 20813759
- XRCC5: PMID 21512205, 22365814, 19923234, 20878914, 24800869, 23322783
- YWHAG: PMID 23590642, 22953941, 22855535, 22982242, 24102700, 25062082

Compound: Aizen uranine
